# WAY-331217

Organism: Homo sapiens
Source: Probes & Drugs

Targets (5):
- ALDH1A1 (aldehyde dehydrogenase 1 family member A1): biochemical pActivity 4.65
- GAA (alpha glucosidase): biochemical pActivity 5.4
- HTT (huntingtin): biochemical pActivity 4.7
- KMT2A (lysine methyltransferase 2A): biochemical pActivity 5.55
- MEN1 (menin 1): biochemical pActivity 5.55
